ZNF134 (zinc finger protein 134)
Homo sapiens, ChEA3, GTEx co-expression library

Content: the 300 genes whose expression follows the factor's most closely across GTEx samples

Co-expressed genes (300):
ZNF416, ZNF773, ZNF256, ZNF45, ZNF543, GTF3C4, ZNF304, ZNF155, ZNF530, ZIK1, MED1, AP4E1, ZNF649, ZNF623, ZNF317, CBLL1, KBTBD4, ZBTB24, TGS1, ZNF17, ZNF699, ZBTB6, ZNF805, ZSCAN25, ZNF383,
PALB2, FOXN3, ZNF16, SMCR8, SMU1, ABRAXAS2, SMG8, ZNF407, DDX6, CHD8, KRR1, DHX29, ZXDA, MTX3, FOXJ2, ICE1, ZNF79, CDC23, FBXO28, ZNF770, ZNF629, ZNF778, INO80, SETD2, AFG2B,
STAG1, RPRD2, SMG1, UTP15, ZNF287, SHPRH, ALKBH1, POLR1F, ZNF264, WAPL, SPTY2D1, KPNA6, SART3, FBXO11, AASDH, TRMT61B, POLR2B, ZNF584, RPUSD2, ZNF526, SNW1, AIRIM, UBE4A, TMEM219, TGFBRAP1,
ZSCAN22, ZNF669, ZNF845, NFX1, ZNF654, ZNF501, PTPN14, PMS2, ZNF398, USP34, ZNF180, ZNF550, CSNK1A1, MED17, CHAMP1, LNPEP, ZSCAN21, MED6, WDR82, GPATCH1, ZNF14, EP300, CDYL, ASH1L, METTL16,
DHX8, YTHDF2, ZNF283, GPATCH8, ALG11, ZNF619, MYNN, TTF1, ALKBH8, ZNF417, TAF1, ZNF221, TNPO3, SMG1P5, NUP133, NIPBL, ZNF614, ZCCHC4, KDM3B, ZNF776, CWC22, BOD1L1, KLHL18, ARID1B, WDR70,
RIC1, ZNF777, SCAF8, ZNF791, HMGN4, GLYR1, ZNF322, CDKAL1, ZNF749, ZNF324B, ZNF77, SNIP1, RAMAC, PURB, PBRM1, RALGAPB, RNF111, CTCF, NOP14, NPAT, PARG, TRIM32, CENPBD1P, DBR1, NCOA6,
ZNF71, TYW2, ZNF81, RTF1, ZNF136, MED13L, PSMD5, LCMT2, NUP153, PURA, TAF2, MFAP1, ZNF551, TSTD2, CSTF1, TRAPPC11, ZNF225, ZNF502, RBM27, SLC7A6OS, ZNF197, METTL14, RNASEH1, RIOK2, EXOC4,
UPF2, NUFIP1, NVL, TEX10, UTP23, WASHC2C, SIN3A, ZBTB2, ZNF224, ZNF284, SRGAP2C, MCPH1, BECN1, ZNF557, UQCC4, RFX7, CHERP, KTN1-AS1, ATP7A, NOL11, PRIMPOL, CERS6, ZNF84, YME1L1, NOM1,
POLE3, NSMAF, FASTKD2, ZNF518B, XPC, ANAPC1, ZSWIM1, GAPVD1, THRAP3, KANSL2, RC3H2, DDX28, CRNKL1, RPA1, SHQ1, RAB5B, RAB3GAP1, TOX4, EIF1AD, HPS6, MB21D2, ZNF597, CLIP1, USP9X, HBP1,
GMEB1, ZNF7, DDX46, ZXDB, PRCC, AAR2, ZNF354C, NSD1, RMP64, UBXN7, UTP25, ARMC8, EXOC8, PPP2R5E, NRDE2, MID2, ZNF343, DYRK1A, PRPF18, ZNF561, SMG1P3, ZNF573, NR2C2, CASP8AP2, BCL9L,
HMGXB4, CREBBP, ZNF420, EPG5, SRFBP1, BICRAL, VIRMA, ABT1, RBBP5, INTS5, MRPL9, LSM14A, PRMT5, HERC3, RPAP3, GLUD1P3, GPN2, GEMIN5, EIF2S1, CLP1, TRMT44, PIK3R4, TSR1, CNOT2, EXOSC7,
WDR43, SEC24B, BRPF1, ZW10, SRGAP2B, MRM2, COA7, RHBDD1, ZNF234, UBE3C, GTF3C3, TRMT6, ZNF174, KTI12, UEVLD, OBI1, MGME1, ZNF227, ATL2, NCK1, KLHL28, SMNDC1, DR1, FAM133B, PTCD1
